enzyme linked receptor protein signaling pathway (GO:0007167)
Caenorhabditis elegans, WormEnrichr library GO Biological Process GeneRIF

Set type: genes linked to the term through PubMed papers that mention both

Genes (11):
oga-1, unc-43, pcm-1, daf-2, aip-1, sek-1, daf-16, age-1, dnj-17, npr-6, ogt-1
